# gga-miR-6553-3p

Organism: Gallus gallus
Source: miRDB v6.0
Method: targets predicted by MirTarget, scored from 50 to 100; a score above 80 is most likely real

Predicted targets, score 80 to 90 (47):
AK3, ATP1B1, ATRN, BGN, BIN1, CDCA4, CFLAR, CLVS2, COL3A1, DDA1, E2F3, ELAVL1, ELOVL7, ENO1, EPC2, FAM117B, FBXO32, FGFBP1, FUBP1, GFPT1, GPR35, INIP, KCNK9, LRRC8D, MAP3K5,
MAST4, MEIKIN, MFF, MPLKIP, MSL2, NPAS2, PAPLN, PDK3, PELI2, PPIP5K2, PUM1, RRM1, RSBN1L, SEC24A, SFXN1, SLC38A2, SLC39A8, TMEM215, TROVE2, TRPM7, USP6, WIPF3

Predicted targets, score 90 to 100 (21):
FNDC3B, DPEP2, SF3B4, SYCE3, MAGI2, FPGS, PCDH8, SERAF, REST, MSI2, IGF2BP3, CDC27, SLC1A2, RAB3C, DPH6, WDFY1, TMEFF1, CLDN14, SGO1, EPHA5, ZEB1

Transcript models since retired from RefSeq, score 80 or more (43):
XM_015296170, XM_015289811, XM_015289803, XM_015289814, XM_015296177, XM_015286653, XM_015296171, XM_015296182, XM_015289804, XM_015296172, XM_015289011, XM_015275744, XM_015275747, XM_015289818, XM_015296180, XM_015289813, XM_015296173, XM_015275740, XM_015296183, XM_015275741, XM_422352, XM_015289425, XM_015281305, XM_015289812, XM_015296185,
XM_015294096, XM_015296167, XM_015280411, XM_004941414, XM_015279713, XM_015281822, XM_015296176, XM_015291661, XM_015289809, XM_015275746, XM_015275742, XM_015296178, XM_015296168, XM_015276240, XM_015280248, XM_015299329, XM_015289805, XM_015286656
